# Krabbe disease

Organism: Rattus norvegicus
Source: Alliance of Genome Resources disease annotations
Evidence codes: IEA electronic annotation

An autosomal recessive metabolic disorder caused by a deficiency of GALACTOSYLCERAMIDASE leading to intralysosomal accumulation of galactolipids such as GALACTOSYLCERAMIDES and PSYCHOSINE. It is characterized by demyelination associated with large multinucleated globoid cells, predominantly involving the white matter of the central nervous system. The loss of MYELIN disrupts normal conduction of nerve impulses.

Associated genes (2):
- Galc (galactosylceramidase): implicated via orthology, IEA based on GALC (Hsa), Galc (Mmu), galcb (Dre)
- Psap (prosaposin): implicated via orthology, IEA based on PSAP (Hsa), Psap (Mmu)

Identifier: DOID:10587
Synonyms: beta galactocerebrosidase deficiency; classic globoid cell leukodystrophy; Diffuse Globoid Body Sclerosis; Early Onset Globoid Cell Leukodystrophy; galactocerebrosidase deficiencies; Galactocerebrosidase Deficiency
Parent terms: is a sphingolipidosis; is a Hereditary Central Nervous System Demyelinating Diseases
